adenylate cyclase-modulating G protein-coupled receptor signaling pathway
Gallus gallus, Gene Ontology annotations

A G protein-coupled receptor signaling pathway in which the signal is transmitted via the activation or inhibition of adenylyl cyclase activity and a subsequent change in the intracellular concentration of cyclic AMP (cAMP).

Identifier: GO:0007188
Synonyms: adenylate cyclase-modulating GPCR signaling pathway; G protein signaling, coupled to cAMP nucleotide second messenger; G protein signaling, coupled to cyclic AMP nucleotide second messenger; G protein signalling, coupled to cAMP nucleotide second messenger; G protein signalling, coupled to cyclic AMP nucleotide second messenger; G-protein signaling, coupled to cAMP nucleotide second messenger
Parent terms: is a G protein-coupled receptor signaling pathway
Child terms with annotated genes: adenylate cyclase-activating G protein-coupled receptor signaling pathway (98); adenylate cyclase-inhibiting G protein-coupled receptor signaling pathway (57)
Aspect: biological process
Evidence codes: IBA biological aspect of ancestor; IEA electronic annotation; ISS sequence or structural similarity

Genes annotated directly (1):
- GNAI1 (G protein subunit alpha i1): involved in, IEA; IBA; ISS

Genes annotated directly: involved in, IEA (14):
- ADCY9 (adenylate cyclase 9)
- ADGRG6 (adhesion G protein-coupled receptor G6)
- CALCR (calcitonin receptor)
- DRD3 (dopamine receptor D3)
- GCGR (glucagon receptor)
- GNA13 (G protein subunit alpha 13)
- GNAI2 (G protein subunit alpha i2)
- GNAO1 (G protein subunit alpha o1)
- GNAT1 (G protein subunit alpha transducin 1)
- GPR171 (G protein-coupled receptor 171)
- LOC121113271 (mas-related G-protein coupled receptor member H-like)
- LOC776507 (proto-oncogene Mas-like)
- MRGPRH (MAS-related GPR, member H)
- RAPGEF2 (Rap guanine nucleotide exchange factor 2)

Genes annotated directly: involved in, IEA; IBA (4):
GNAT3, GNAZ, GNAI3, GNAT2

Genes annotated directly: involved in, IBA (13):
- CRHR2 (corticotropin releasing hormone receptor 2)
- VIPR2 (vasoactive intestinal peptide receptor 2)
- LOC428277
- GCG (glucagon)
- ADCYAP1R1 (ADCYAP receptor type I)
- GNA12 (G protein subunit alpha 12)
- GIPR (gastric inhibitory polypeptide receptor)
- VIPR1 (vasoactive intestinal peptide receptor 1)
- LOC771308 (growth hormone releasing hormone receptor)
- HTR6 (5-hydroxytryptamine receptor 6)
- GNA14 (G protein subunit alpha 14)
- DRD4 (dopamine receptor D4)
- SCTR (secretin receptor)

Further genes annotated to more specific terms (130):
- A0A8V0XNW2
- A0A8V0Y409
- A0A8V0YDX3
- A0A8V0Z118
- A0A8V0Z6Z5
- A0A8V0ZHG0
- ABCA1 (ATP binding cassette subfamily A member 1)
- ADCY1 (adenylate cyclase 1)
- ADCY2 (adenylate cyclase 2)
- ADCY3 (adenylate cyclase 3)
- ADCY5 (adenylate cyclase 5)
- ADCY6 (adenylate cyclase 6)
- ADCY7 (adenylate cyclase 7)
- ADCY8 (adenylate cyclase 8)
- ADCYAP1 (adenylate cyclase activating polypeptide 1)
- ADGRD1 (adhesion G protein-coupled receptor D1)
- ADGRF4 (adhesion G protein-coupled receptor F4)
- ADGRF5 (adhesion G protein-coupled receptor F5)
- ADGRG2 (adhesion G protein-coupled receptor G2)
- ADGRG3 (adhesion G protein-coupled receptor G3)
- ADGRG5 (adhesion G protein-coupled receptor G5)
- ADORA2A (adenosine A2a receptor)
- ADORA2B (adenosine A2b receptor)
- ADORA3 (adenosine A3 receptor)
- ADRA1B (adrenoceptor alpha 1B)
- ADRA1D (adrenoceptor alpha 1D)
- ADRA2A (adrenoceptor alpha 2A)
- ADRA2B (adrenoceptor alpha 2B)
- ADRB1 (adrenoceptor beta 1)
- ADRB3 (adrenoceptor beta 3)
- C3AR1 (complement C3a receptor 1)
- CALCA (calcitonin)
- CASR (calcium sensing receptor)
- CHRM2 (cholinergic receptor muscarinic 2)
- CHRM3 (cholinergic receptor muscarinic 3)
- CHRM4 (cholinergic receptor muscarinic 4)
- CHRM5 (cholinergic receptor muscarinic 5)
- CNR2 (cannabinoid receptor 2)
- CRHR1 (corticotropin releasing hormone receptor 1)
- CXCR4 (C-X-C motif chemokine receptor 4)
- DD1CR (dopamine D1C receptor)
- DGKQ (diacylglycerol kinase theta)
- DRD1 (dopamine receptor D1)
- DRD2 (dopamine receptor D2)
- FFAR4 (free fatty acid receptor 4)
- FSHR (follicle stimulating hormone receptor)
- GABBR2 (gamma-aminobutyric acid type B receptor subunit 2)
- GAL (galanin and GMAP prepropeptide)
- GHRHR (growth hormone releasing hormone receptor)
- GNAL (G protein subunit alpha L)
- GPER1 (G protein-coupled estrogen receptor 1)
- GPHB5 (glycoprotein hormone beta 5)
- GPR12 (G protein-coupled receptor 12)
- GPR161 (G protein-coupled receptor 161)
- GPR37 (G protein-coupled receptor 37)
- GPR37L1 (G protein-coupled receptor 37 like 1)
- GPR4 (G protein-coupled receptor 4)
- GPR61 (G protein-coupled receptor 61)
- GPR62 (G protein-coupled receptor 62)
- GPR65 (G protein-coupled receptor 65)
- GPR78 (G protein-coupled receptor 78)
- GPRC6A (G protein-coupled receptor class C group 6 member A)
- GRIK3 (glutamate ionotropic receptor kainate type subunit 3)
- GRM1 (glutamate metabotropic receptor 1)
- GRM2 (glutamate metabotropic receptor 2)
- GRM3 (glutamate metabotropic receptor 3)
- GRM4 (glutamate receptor, metabotropic 4)
- GRM5 (glutamate receptor, metabotropic 5)
- GRM7 (glutamate metabotropic receptor 7)
- GRM8 (glutamate metabotropic receptor 8)
- HRH3 (histamine receptor H3)
- HRH4 (histamine receptor H3)
- HTR1D (5-hydroxytryptamine receptor 1D)
- HTR1E (5-hydroxytryptamine receptor 1E)
- HTR1F (5-hydroxytryptamine receptor 1F)
- HTR4 (5-hydroxytryptamine receptor 4)
- HTR5A (5-hydroxytryptamine receptor 5A)
- LGR6 (leucine rich repeat containing G protein-coupled receptor 6)
- LHCGR (luteinizing hormone/choriogonadotropin receptor)
- LOC124416959 (lysophosphatidic acid receptor 1-B-like)
- LOC419080 (olfactory receptor 51G2-like)
- LOC422929 (histamine H2 receptor-like)
- LOC423719 (proactivator polypeptide-like)
- LOC425940 (pulmonary surfactant-associated protein B-like)
- LOC427545 (histamine H3 receptor)
- LOC428525 (histamine H3 receptor-like)
- LOC770277 (D(1B) dopamine receptor-like)
- LPAR2 (lysophosphatidic acid receptor 2)
- MC1R (melanocortin 1 receptor)
- MC2R (melanocortin 2 receptor)
- MC3R (melanocortin 3 receptor)
- MC4R (melanocortin 4 receptor)
- MC5R (melanocortin 5 receptor)
- MCHR1 (melanin-concentrating hormone receptor 1)
- MTNR1A (melatonin receptor 1A)
- NMUR1 (neuromedin U receptor 1)
- NMUR2 (neuromedin U receptor 2)
- NPY (neuropeptide Y)
- NPY1R (neuropeptide Y receptor Y1)
- NPY2R (neuropeptide Y receptor Y2)
- OPN4 (opsin 4)
- OPRK1 (opioid receptor kappa 1)
- OPRL1 (opioid related nociceptin receptor 1)
- OXTR (oxytocin receptor)
- P2RY12 (purinergic receptor P2Y12)
- PALM (paralemmin)
- PRKACB (protein kinase cAMP-activated catalytic subunit beta)
- PRKAR1A (protein kinase cAMP-dependent type I regulatory subunit alpha)
- PRKAR2A (protein kinase cAMP-dependent type II regulatory subunit alpha)
- PRKAR2B (protein kinase cAMP-dependent type II regulatory subunit beta)
- PRKX (protein kinase cAMP-dependent catalytic subunit PRKX)
- PSAP (prosaposin)
- PTGER2 (prostaglandin E receptor 2)
- PTH (parathyroid hormone)
- PTH1R (parathyroid hormone 1 receptor)
- PTHLH (parathyroid hormone like hormone)
- RAMP3 (receptor activity modifying protein 3)
- RAP1B (RAP1B, member of RAS oncogene family)
- RXFP1 (relaxin/insulin like family peptide receptor 1)
- RXFP2 (relaxin/insulin-like family peptide receptor 2)
- S1PR1 (sphingosine-1-phosphate receptor 1)
- S1PR2 (sphingosine-1-phosphate receptor 2)
- S1PR4 (sphingosine-1-phosphate receptor 4)
- SCT (secretin)
- SMO (smoothened, frizzled class receptor)
- TAAR1 (trace amine associated receptor 1)
- TBXA2R (thromboxane A2 receptor)
- TMEM116 (transmembrane protein 116)
- TSHR (thyroid stimulating hormone receptor)
- VIP (vasoactive intestinal peptide)
